Organism: Xenopus tropicalis
Source: Alliance of Genome Resources disease annotations
Evidence codes: IEA electronic annotation

Associated genes (2):
- ogdh (oxoglutarate dehydrogenase): implicated via orthology, IEA based on Ogdh1 (Dme)
- ogdhl (oxoglutarate dehydrogenase like): implicated via orthology, IEA based on Ogdh1 (Dme)

Disease: Yoon-Bellen neurodevelopmental syndrome
A syndrome characterized by onset in the first decade of highly variable neurodevelopmental phenotypes including global developmental delay, intellectual disability, seizures, hearing and visual problems, and ataxia that has material basis in homozygous or compound heterozygous mutation in the OGDHL gene on chromosome 10q11.23.
Identifier: DOID:0070468
Synonyms: YOBELN
Parent terms: is a autosomal recessive disease; is a intellectual disability; is a syndrome; is a Developmental Disease
